# somite 12

Organism: Danio rerio
Source: FishEnrichr library Phenotype GeneRIF Predicted zscore
Set type: genes predicted for the term from their co-expression with genes already linked to it

Genes (79):
ajuba, akap12b, amotl2a, apela, arf1, arf5, asb11, bmp2b, bms1, ccnd1, cdc25b, cdc6, cdh5, cdt1, ctcf, ctnna1, ddx39ab, dkc1, dvl2, ehd1b, elavl1a, esco2, etv4, ezh2, fbl,
fgfr1a, flt1, fzd7b, gar1, gpc4, gspt1l, hcfc1a, hdac1, heg1, her7, id1, itga5, kdr, lfng, metap2b, msna, mych, ncaph, nipblb, notch1b, nucleolin, pard6gb, pnn, pou5f3, rac1a,
rarab, rbmx, rock2a, ror2, ryk, sae1, sall4, slc43a1a, smarca4a, smo, snai1a, snu13b, snw1, sox11a, sox11b, sox3, ssrp1a, stm, tdgf1, tp53, trpv4, ttk, vangl2, vgll4l, vox,
vrtn, wnt11, yap1, ybx1
